Gene list: TG(14:0/18:1(11Z)/20:4(5Z,8Z,11Z,14Z))
Species: Homo sapiens
Database: Harmonizome dataset HMDB Metabolites of Enzymes
Link: http://www.hmdb.ca/metabolites/HMDB42350
Set type: metabolite
Association: protein-metabolite associations by manual literature curation
Measurement: association by literature curation

Genes (34):
PNLIPRP2 MTTP CD36 SLC27A1 PNLIP PLB1 MGLL LIPF LIPC P4HB CETP APOA1 CPT1B APOB PNLIPRP1 CEL CES1 DGAT1 APOC3 PNPLA4 MOGAT2 LIPE CPT1A APOE DGAT2
APOA5 LIPA APOA4 PNPLA3 LPL MOGAT3 CPT2 MOGAT1 LIPG
